Organism: Arabidopsis thaliana
Source: Gene Ontology annotations
Aspect: molecular function
Evidence codes: IBA biological aspect of ancestor; IEA electronic annotation; IMP mutant phenotype; ISS sequence or structural similarity

Genes annotated directly (3):
- ACO1: enables, IMP PMID:17013749; IMP PMID:17437406; IEA; ISS; 1 more
- ACO2: enables, IMP PMID:17013749; ISS
- ACO3 (aconitase 3): enables, IMP PMID:17013749; IMP PMID:17437406; IEA; ISS; 1 more

Shown not to apply (1):
- ACO2 : enables, IMP PMID:17437406

GO term: aconitate hydratase activity
Catalysis of the reaction: citrate = isocitrate. The reaction occurs in two steps: (1) citrate = cis-aconitate + H2O, (2) cis-aconitate + H2O = isocitrate. This reaction is the interconversion of citrate and isocitrate via the labile, enzyme-bound intermediate cis-aconitate. Water is removed from one part of the citrate molecule and added back to a different atom to form isocitrate.
Identifier: GO:0003994
Synonyms: aconitase activity
Parent terms: is a hydro-lyase activity
